# endothelial cell morphogenesis

Organism: Mus musculus
Source: Gene Ontology annotations
Aspect: biological process
Evidence codes: IBA biological aspect of ancestor; IDA direct assay; IEA electronic annotation; IMP mutant phenotype; ISO sequence orthology

The change in form (cell shape and size) that occurs during the differentiation of an endothelial cell.

Genes annotated directly (17):
- Amotl2 (angiomotin-like 2): involved in, IMP PMID:24806444
- Arhgef26 (Rho guanine nucleotide exchange factor 26): acts upstream of or within, IMP PMID:23372835
- Cdh5 (cadherin 5): involved in, IMP PMID:24806444
- Clic4 (chloride intracellular channel 4): acts upstream of or within, IMP PMID:19197003
- Cnmd (chondromodulin): acts upstream of or within, IDA PMID:12714610
- Col18a1 (collagen, type XVIII, alpha 1): acts upstream of or within, IDA (results in morphogenesis of blood vessel endothelial cell) PMID:15188432 | involved in, IBA
- Heg1 (heart development protein with EGF-like domains 1): acts upstream of or within, IMP (results in morphogenesis of endothelial cell of lymphatic vessel) PMID:19151727
- Hoxa13 (homeobox A13): acts upstream of or within, IMP (results in morphogenesis of endothelial cell) PMID:18483557
- Id1 (inhibitor of DNA binding 1, HLH protein): acts upstream of or within, IMP PMID:17717145
- Ift88 (intraflagellar transport 88): acts upstream of or within, IMP (occurs in cornea endothelium; results in morphogenesis of corneal endothelial cell) PMID:21285373
- Magi1 (membrane associated guanylate kinase, WW and PDZ domain containing 1): involved in, IMP PMID:24806444
- Met (met proto-oncogene, receptor tyrosine kinase): involved in, ISO
- Notch4 (notch 4): involved in, ISO
- Pecam1 (platelet/endothelial cell adhesion molecule 1): acts upstream of or within, IMP (occurs in kidney epithelial cell) PMID:17563397
- Plod3 (procollagen-lysine, 2-oxoglutarate 5-dioxygenase 3): acts upstream of or within, IMP PMID:16467571
- Stc1 (stanniocalcin 1): involved in, IEA; ISO
- Tnmd (tenomodulin): acts upstream of or within, IDA PMID:12714610

Identifier: GO:0001886
Parent terms: is a epithelial cell morphogenesis; part of endothelial cell development
